Compounds and their targets, Probes & Drugs
Organism: Homo sapiens

PD129348: EED (biochemical pActivity 5.8; cellular pActivity 5.48)
MS181: EED (biochemical pActivity 6.72)
PD128437: EED (biochemical pActivity 7.52; cellular pActivity 6.68)
PD144927: EED (biochemical pActivity 7.98; cellular pActivity 6.36)
PD144929: EED (biochemical pActivity 8.07; cellular pActivity 5.62)
PD127964: EED (biochemical pActivity 8.23); EZH2 (biochemical pActivity 8.23); SUZ12 (biochemical pActivity 8.23)
PD127965: EED (biochemical pActivity 8.24); EZH2 (biochemical pActivity 8.24); SUZ12 (biochemical pActivity 8.24)
A-395: EED (biochemical pActivity 8.25); EZH2 (biochemical pActivity 8.25); SUZ12 (biochemical pActivity 8.25)
PD127968: EED (biochemical pActivity 8.35); EZH2 (biochemical pActivity 8.35); SUZ12 (biochemical pActivity 8.35)
PROTAC EED degrader-1: EED (biochemical pActivity 9.0; cellular pActivity 9.0)
EEDi-5285: EED (biochemical pActivity 9.7)
UNC6846: EED (cellular pActivity 6.21)
UNC6853: EED (cellular pActivity 6.43)
UNC6851: EED (cellular pActivity 6.56)
PD215955: EED (cellular pActivity 6.58)
PD215963: EED (cellular pActivity 6.59)
UNC6847: EED (cellular pActivity 6.62)
EED ligand 1: EED (cellular pActivity 6.72)
PD215961: EED (cellular pActivity 6.91)
UNC6845: EED (cellular pActivity 7.09)
PD215969: EED (cellular pActivity 7.17)
PD215967: EED (cellular pActivity 7.23)
PD215965: EED (cellular pActivity 7.25)
PD215972: EED (cellular pActivity 7.32)
PD215953: EED (cellular pActivity 7.42)
PD215959: EED (cellular pActivity 7.43)
PD215957: EED (cellular pActivity 7.5)
PD081089: EEF1A1 (cellular pActivity 7.24); EEF1A2 (cellular pActivity 8.34)
Plitidepsin: EEF1A2 (inhibitor; drug target); PPT1 (modulator)
compound 1 [PMID: 18507370]: EEF1AKMT4-ECE2 (biochemical pActivity 5.8); ECE2 (inhibitor; biochemical pActivity 5.19)
PD241305: EEF2K (biochemical pActivity 4.51)
A-484954: EEF2K (biochemical pActivity 6.38); EEF2 (cellular pActivity 6.55)
compound 34 [PMID: 20189382]: EEF2K (inhibitor; biochemical pActivity 6.77)
JBJ-09-063: EGFR (allosteric modulator; biochemical pActivity 10.08; cellular pActivity 10.0)
ICX5600040: EGFR (biochemical pActivity 10.05; cellular pActivity 8.94)
PD187051: EGFR (biochemical pActivity 10.0; cellular pActivity 10.0)
WAY-296800: EGFR (biochemical pActivity 4.09)
WAY-339696: EGFR (biochemical pActivity 4.25)
Tyrphostin AG30: EGFR (biochemical pActivity 4.38; cellular pActivity 4.52)
PD232933: EGFR (biochemical pActivity 4.3; cellular pActivity 4.3); SRC (biochemical pActivity 6.02); ERBB2 (biochemical pActivity 4.3)
